# TLX1 (T cell leukemia homeobox 1)

Organism: Homo sapiens
Source: ChEA3 tissue library, breast
Content: genes co-expressed with the factor in samples of this tissue

Co-expressed genes (300):
TUBB2B, OR52P2P, HLA-DPA3, RP13-34L8.7, CTC-431G16.3, TRBV22-1, LMAN1L, OR7E1P, AC114755.4, CLK4, PGA4, RP11-57A19.4, MTCO3P41, RP11-435I10.6, AC012362.3, DNM1P49, RP11-467J12.2, AC009500.2, RP11-350G8.4, RP11-451O13.1, OR4F1P, OR10A2, RP11-431K24.2, RP11-260N14.1, RP11-335E14.1,
RADIL, SIGLEC18P, YWHABP1, RP11-241I20.1, SUB1P2, CSPG4P5, RP11-347C12.8, IFNNP, RP11-645C24.4, AC138647.1, ST13P5, FEN1P1, RGP1, RP11-126F18.2, OR7E15P, RP11-2L13.1, DDX18P6, RPSAP17, RP11-810P12.1, GFY, CTD-2197M16.1, ALG1L13P, HMGB3P19, PCNAP1, RYR1,
PPIAP19, AL022344.2, WFDC13, MTATP6P21, OR9I2P, MARK2P13, RP5-965K10.3, SNRPGP3, BSNDP4, ZNF256, RP11-146P2.1, PANX3, LL22NC03-84E4.13, DUSP5P2, RP11-121C6.4, HNRNPCL3, CYP4A26P, CEACAMP11, NRBF2P4, OR2L3, CHCHD4P3, TRIM50, RPL26P34, MTCO3P35, RP11-471B18.1,
RP3-384D21.2, ZNF426, RPL21P112, KCNQ2, RP11-353J17.3, GOLM2P1, AC013442.1, DUX4L7, NOS2P1, CYP4F24P, RPL22P19, GSTM4, IGHVII-26-2, RP11-325P15.1, RP11-19P22.6, IGLV3-26, CUL1P1, KLF17P2, IGLV3-13, OR5D16, AP000436.4, WBP1LP10, RP11-547L9.1, RP11-560L11.1, ENPP7P13,
FAM86B3P, MTATP6P22, CHRND, RLBP1, CTD-2007F2.1, PDE6C, RP13-75G22.1, SCP2D1, USP17L27, USP17L28, USP17L29, USP17L30, CHCHD2P5, RPL29P30, CNOT4P1, RPS6P23, MIOXP1, BANF2, RP11-407N8.4, OTOL1, RP11-666O2.1, FTLP5, RP11-822E23.4, OR52E6, RPSAP62,
PIGZ, KRT8P13, ZNF343, RPL31P47, CST11, RP11-378I6.2, RPS2P2, SLC16A1P1, FBXO31, NELFA, RP11-347J14.4, RP11-822E23.5, HIPK4, OR2N1P, USP17L24, USP17L25, USP17L26, TPTE2P3, FSCB, PGA3, RP5-1053E7.3, DEFB107A, RP11-643N23.1, RP11-1114A5.6, OR5B19P,
FOXN3P1, CH17-8C20.4, OR10AC1, RP11-885B4.2, OR7E105P, TIMM21, RP11-697E2.12, DUX4L20, DUX4L22, DUX4L23, DUX4L24, RP11-736K12.1, ADAM6, BIN1, KIAA1755, TMEM114, RP11-174F8.1, CH17-333M13.1, RP11-274J7.3, RP11-72M10.8, TTLL2, AC026369.1, OR11H6, LHX3, KRT18P2,
KCNS2, RP11-395M19.1, ISCU, PGLYRP4, RP11-153M7.1, ZNF707, ZNF454, ZNF557, RASSF5, TAS2R42, CTD-2206N4.4, MTND6P6, IFNL4P1, GFRA4, RP11-19P22.2, DEFB107B, FAM90A17, RP11-462H3.2, CYP3A51P, HNRNPA1P17, GS1-111G14.1, NUBP1, TAS2R5, KIF2B, RP11-810K23.6,
IGHVIII-26-1, C1QL2, MTND5P25, RP11-51L5.4, RP11-1109M24.15, RPL4P1, COQ8A, HS3ST6, OR4N1P, NAALADL1, ZPR1P1, KCNJ9, AC079776.4, LEUTX, AP000654.5, WFDC10A, SULT4A1, RP11-16O13.1, FOXN4, RP1-43O17.2, UBTFL1, TATDN3, DSTNP2, HTR1D, OR4C12,
RP11-420A21.1, AC092642.1, CD5, RPSAP63, NPAP1P2, RP13-580B18.1, AC012454.4, HSD11B2, OR4X2, GDF3, POMGNT2, TACR3, NPAS1, CEACAMP10, STK11IP, SPNS2, RFPL4AP1, RNF112, TRIM34, OR51H1, OR4K14, CSPG4P4Y, LRTM2, RP11-15B24.3, AC006466.5,
MTCO3P45, CSPG4P3Y, FKBP6, UNCX, HHIPL1, AC005351.1, ARNT2, OR4A16, CYP3A7-CYP3A51P, TPK1, SLC2A7, GJB3, NFYC, HAUS4P1, MRPS18AP1, KRTAP10-7, GSC, VRTN, EIF4A3P1, DNM1P34, MLIP, KIRREL3, RP5-828K20.1, PPATP1, RP11-627D16.2,
RPL13AP17, RP11-566K19.5, SPN, CH17-164J11.1, ELOA2, ZNF230, TMPRSS11BNL, RP11-267N12.2, ATP6V0D1, ARL2BPP3, RP11-15J10.8, RP11-257I8.1, ACTR3P3, ZNF81, GOLGA8R, LRRC37A7P, REC114, IL22, RP11-443I9.1, SFTPB, RPS4XP10, RP11-692C23.1, RPS6P7, CCND3P1, AC005682.6
